# RPS14

Organism: Homo sapiens
Source: miEAA, NPInter precursor

microRNAs (2):
- hsa-mir-181d
- hsa-mir-137
